# regulation of synaptic growth at neuromuscular junction (GO:0008582)

Organism: Caenorhabditis elegans
Source: WormEnrichr library Coexpression Predicted GO Biological Process 2018
Set type: genes predicted for the term from their co-expression with genes already linked to it

Genes (200):
aat-5, abts-3, acr-5, acy-1, acy-2, aex-3, amt-3, avr-14, bug-1, cab-1, cal-4, camt-1, cat-1, ccb-1, cccp-1, cdka-1, ceh-24, cfi-1, cha-1, che-12, cho-1, ckk-1, ckr-2, clip-1, cmk-1,
cpna-4, cpna-5, cwp-5, daf-37, daf-4, daf-5, daf-7, dgk-1, dkf-2, dlk-1, dop-1, dop-2, dop-3, dop-5, dyn-1, eat-4, egl-10, egl-19, egl-2, egl-21, egl-36, egl-47, egl-8, F10E7.9, F21D12.3,
F54C9.7, flp-1, flp-11, flp-12, flp-13, flp-18, flp-7, flp-9, frm-3, gar-1, gar-2, gbb-1, gbb-2, gcy-15, glc-3, glr-1, glr-3, glr-5, gnrr-4, gpa-2, gpa-3, gpa-7, gpcp-1, grk-2, hda-4,
hif-1, ida-1, ist-1, jnk-1, jph-1, K09E9.4, K11H12.9, kcc-2, kcnl-2, kin-1, klu-1, klu-2, kvs-1, lad-2, lgc-30, lgc-39, lgc-46, lgc-50, lgc-56, lgc-57, lgc-58, lin-14, lin-59, lron-14, M03C11.1,
madd-4, mapk-15, marc-5, mca-3, mec-1, mec-18, mec-4, mec-7, mec-9, mef-2, mgl-2, mgl-3, mod-1, nca-2, ncx-4, ncx-5, nhr-6, nlp-1, nlp-14, npr-16, npr-18, npr-27, npr-28, npr-3, odr-10,
olrn-1, pde-1, pde-3, pde-4, pde-6, pdfr-1, pkc-1, plc-1, ptl-1, ptp-3, qui-1, rab-3, rbf-1, rga-6, rimb-1, sad-1, sbt-1, scd-2, ser-3, ser-4, slo-1, slo-2, snet-1, sng-1, snn-1,
snt-1, snt-3, snt-4, snt-7, sol-1, sta-1, sulp-1, syd-1, tag-180, tax-6, tbc-16, tbc-8, tmc-1, tom-1, tpa-1, trk-1, trp-1, trp-2, twk-17, twk-29, twk-39, twk-7, twnk-1, tyra-3, ubc-17,
ubc-21, unc-10, unc-103, unc-104, unc-13, unc-14, unc-16, unc-17, unc-18, unc-2, unc-25, unc-26, unc-31, unc-36, unc-41, unc-49, unc-58, unc-64, unc-7, unc-73, unc-77, unc-79, unc-80, unc-9, zfh-2
